Structure: muscle of ejaculatory duct
Species: Mus musculus
Database: Alliance of Genome Resources curated wild-type expression
Identifier: EMAPA:32289
Parent terms: is a male lower urogenital tract muscle; part of ejaculatory duct
Aspect: anatomical structure

Genes expressed here (35):
- Acta2 (actin alpha 2, smooth muscle, aorta): (TS25, immunohistochemistry) PMID:21936019; (TS28, immunohistochemistry) PMID:25968320
- Actg2 (actin, gamma 2, smooth muscle, enteric): (TS25, RNA in situ) PMID:21905163; (TS25, RNA in situ)
- Aicda (activation-induced cytidine deaminase): (TS28, RNA in situ) PMID:23920106
- Apobec2 (apolipoprotein B mRNA editing enzyme, catalytic polypeptide 2): (TS25, RNA in situ) PMID:23920106; (TS28, RNA in situ) PMID:23920106
- Apobec3 (apolipoprotein B mRNA editing enzyme, catalytic polypeptide 3): (TS25, RNA in situ) PMID:23920106
- Bmi1 (Bmi1 proto-oncogene, polycomb ring finger): (TS25, RNA in situ); (TS25, RNA in situ) PMID:21905163
- Cd24a (CD24a antigen): (TS25, RNA in situ) PMID:21905163; (TS25, RNA in situ)
- Crabp1 (cellular retinoic acid binding protein I): (TS25, RNA in situ) PMID:21905163; (TS25, RNA in situ)
- Dnmt1 (DNA methyltransferase 1): (TS28, RNA in situ); (TS26, RNA in situ)
- Dnmt3a (DNA methyltransferase 3A): (TS26, RNA in situ); (TS28, RNA in situ); 4 more
- Dnmt3b (DNA methyltransferase 3B): (TS25, RNA in situ) PMID:23920106; (TS24, RNA in situ); 2 more
- Ebf3 (early B cell factor 3): (TS25, RNA in situ); (TS25, RNA in situ) PMID:21905163
- Fgf10 (fibroblast growth factor 10): (TS25, RNA in situ) PMID:21905163
- Ilf3 (interleukin enhancer binding factor 3): (TS25, RNA in situ) PMID:21905163; (TS25, RNA in situ)
- Kdm1a (lysine (K)-specific demethylase 1A): (TS26, RNA in situ); (TS25, RNA in situ) PMID:21905163; 2 more
- Kit (Kit proto-oncogene receptor tyrosine kinase): (TS25, RNA in situ); (TS25, RNA in situ) PMID:21905163
- Krt20 (keratin 20): (TS25, RNA in situ); (TS25, RNA in situ) PMID:21905163
- Lrp5 (low density lipoprotein receptor-related protein 5): (TS25, RNA in situ); (TS25, RNA in situ) PMID:21905163
- Mbd4 (methyl-CpG binding domain protein 4): (TS25, RNA in situ) PMID:23920106
- Pms2 (PMS1 homolog2, mismatch repair system component): (TS25, RNA in situ) PMID:23920106; (TS28, RNA in situ) PMID:23920106
- Rac1 (Rac family small GTPase 1): (TS25, RNA in situ) PMID:21905163; (TS25, RNA in situ)
- Rspo3 (R-spondin 3): (TS25, RNA in situ)
- Rspo4 (R-spondin 4): (TS25, RNA in situ)
- Smug1 (single-strand selective monofunctional uracil DNA glycosylase): (TS28, RNA in situ) PMID:23920106
- Snai1 (snail family zinc finger 1): (TS25, RNA in situ)
- Sox10 (SRY (sex determining region Y)-box 10): (TS25, RNA in situ); (TS25, RNA in situ) PMID:21905163
- Tdg (thymine DNA glycosylase): (TS25, RNA in situ) PMID:23920106; (TS28, RNA in situ) PMID:23920106
- Tet1 (tet methylcytosine dioxygenase 1): (TS25, RNA in situ) PMID:23920106; (TS28, RNA in situ) PMID:23920106
- Tet2 (tet methylcytosine dioxygenase 2): (TS25, RNA in situ) PMID:23920106; (TS28, RNA in situ) PMID:23920106
- Wif1 (Wnt inhibitory factor 1): (TS28, RNA in situ)
- Wnt11 (WNT family member 11): (TS25, RNA in situ)
- Wnt2b (wingless-type MMTV integration siteWNT): (TS28, RNA in situ)
- Wnt3a (WNT family member 3A): (TS25, RNA in situ)
- Wnt5a (WNT family member 5A): (TS28, RNA in situ)
- Wnt5b (WNT family member 5B): (TS25, RNA in situ)
